Organism: Homo sapiens
Source: Enrichr library lncHUB lncRNA Co-Expression
Set type: genes whose expression correlates most with the named gene across public RNA-seq samples
Resource: https://amp.pharm.mssm.edu/lnchub/

Genes (100):
- RALGPS1 (Ral GEF with PH domain and SH3 binding motif 1)
- USP12 (ubiquitin specific peptidase 12)
- SATB2 (SATB homeobox 2)
- ATP9A (ATPase phospholipid transporting 9A)
- LCOR (ligand dependent nuclear receptor corepressor)
- VIL1 (villin 1)
- HEPH (hephaestin)
- CDX2 (caudal type homeobox 2)
- PAQR8 (progestin and adipoQ receptor family member 8)
- CALML4 (calmodulin like 4)
- USH1C (USH1 protein network component harmonin)
- R3HDML (R3H domain containing like)
- KIF5B (kinesin family member 5B)
- NOX1 (NADPH oxidase 1)
- SPTBN1 (spectrin beta, non-erythrocytic 1)
- STAMBPL1 (STAM binding protein like 1)
- TBC1D12 (TBC1 domain family member 12)
- FERMT1 (FERM domain containing kindlin 1)
- SLC12A2 (solute carrier family 12 member 2)
- SUGT1 (SGT1 assembly cochaperone of MIS12 kinetochore complex)
- KDM7A (lysine demethylase 7A)
- PRKCA (protein kinase C alpha)
- ZC3H12B (zinc finger CCCH-type containing 12B)
- TJP2 (tight junction protein 2)
- PRELID2 (PRELI domain containing 2)
- GPALPP1 (GPALPP motifs containing 1)
- CASK (calcium/calmodulin dependent serine protein kinase)
- IL23R (interleukin 23 receptor)
- ADD3 (adducin 3)
- POF1B (POF1B actin binding protein)
- GPSM2 (G protein signaling modulator 2)
- CCNI2 (cyclin I family member 2)
- ACSL6 (acyl-CoA synthetase long chain family member 6)
- ATE1 (arginyltransferase 1)
- ANKRD40CL (ANKRD40 C-terminal like)
- DNMBP (dynamin binding protein)
- PLS1 (plastin 1)
- MYO7B (myosin VIIB)
- NCR3LG1 (natural killer cell cytotoxicity receptor 3 ligand 1)
- UGT8 (UDP glycosyltransferase 8)
- XK (X-linked Kx blood group antigen, Kell and VPS13A binding protein)
- FSD1L (fibronectin type III and SPRY domain containing 1 like)
- XPNPEP1 (X-prolyl aminopeptidase 1)
- PIP5K1B (phosphatidylinositol-4-phosphate 5-kinase type 1 beta)
- HNF4G (hepatocyte nuclear factor 4 gamma)
- HNF4A (hepatocyte nuclear factor 4 alpha)
- PLCB4 (phospholipase C beta 4)
- CDK8 (cyclin dependent kinase 8)
- EPS8L3 (EPS8 signaling adaptor L3)
- GAN (gigaxonin)
- KIF2A (kinesin family member 2A)
- RNF43 (ring finger protein 43)
- PARP4 (poly(ADP-ribose) polymerase family member 4)
- ASCL2 (achaete-scute family bHLH transcription factor 2)
- ANKS4B (ankyrin repeat and sterile alpha motif domain containing 4B)
- SLC6A9 (solute carrier family 6 member 9)
- AVL9 (AVL9 cell migration associated)
- C11orf42 (chromosome 11 open reading frame 42)
- AKAP11 (A-kinase anchoring protein 11)
- PTPRO (protein tyrosine phosphatase receptor type O)
- CDCA7 (cell division cycle associated 7)
- TMEM170A (transmembrane protein 170A)
- GOLIM4 (golgi integral membrane protein 4)
- USPL1 (ubiquitin specific peptidase like 1)
- NEK3 (NIMA related kinase 3)
- FUT4 (fucosyltransferase 4)
- PROSER1 (proline and serine rich 1)
- MUC13 (mucin 13, cell surface associated)
- RUBCNL (rubicon like autophagy enhancer)
- SOX9 (SRY-box transcription factor 9)
- DUSP18 (dual specificity phosphatase 18)
- BCL2L15 (BCL2 like 15)
- POC1B (POC1 centriolar protein B)
- MISP (mitotic spindle positioning)
- XPO4 (exportin 4)
- COX19 (cytochrome c oxidase assembly factor COX19)
- RAVER2 (ribonucleoprotein, PTB binding 2)
- EPB41L2 (erythrocyte membrane protein band 4.1 like 2)
- GUCY2C (guanylate cyclase 2C)
- AXIN2 (axin 2)
- TRABD2A (TraB domain containing 2A)
- TRIM2 (tripartite motif containing 2)
- HS3ST5 (heparan sulfate-glucosamine 3-sulfotransferase 5)
- FGFR2 (fibroblast growth factor receptor 2)
- CDX1 (caudal type homeobox 1)
- ATP10B (ATPase phospholipid transporting 10B (putative))
- TLDC2 (TBC/LysM-associated domain containing 2)
- ROCK2 (Rho associated coiled-coil containing protein kinase 2)
- BCL2L14 (BCL2 like 14)
- FKTN (fukutin)
- PTCD3 (pentatricopeptide repeat domain 3)
- RNF6 (ring finger protein 6)
- SPATA2 (spermatogenesis associated 2)
- CDH17 (cadherin 17)
- FRYL (FRY like transcription coactivator)
- GPR35 (G protein-coupled receptor 35)
- USP37 (ubiquitin specific peptidase 37)
- THRA (thyroid hormone receptor alpha)
- ADAP1 (ArfGAP with dual PH domains 1)
- EPHB2 (EPH receptor B2)

Gene set: ADD3-AS1
